SRP72
Homo sapiens, Enrichr library huMAP

Set type: proteins that physically interact with the named protein or belong to its complex
Resource: http://proteincomplexes.org/

Genes (56):
LARP1, ZNF512, REXO4, NOP53, POP1, RPL7L1, RPL10, DHX57, FTSJ3, NKRF, LYAR, GLYR1, CCDC137, GNL3, MYBBP1A, PRRC2C, URB2, DDX18, ZCCHC3, NSA2, MOV10, LTV1, MRM3, MPHOSPH10, DDX21,
RRP8, IMP4, RPL17, DDX27, RPL26, HIST2H3A;, RBM19, UPF1, NOP56, RPL36A, PES1, H1-10, RRP1B, BRIX1, DDX24, RPL26L1, GTPBP4, RPL15, NOC3L, SRP19, YTHDC2, DDX31, NOP16, SPATS2L, HERC5,
IGF2BP3, RPS24, STAU2, DHX30, RBM28, RIOX1
